# Overactive bladder syndrome

Organism: Homo sapiens
Source: DisGeNET, all sources
Class: Disease or Syndrome

Score below 0.1, mostly text-mined (9):
- ADRB3 (adrenoceptor beta 3)
- BDNF (brain derived neurotrophic factor)
- DAO (D-amino acid oxidase)
- CXCL10 (C-X-C motif chemokine ligand 10)
- NGF (nerve growth factor)
- P2RX1 (purinergic receptor P2X 1)
- P2RX3 (purinergic receptor P2X 3)
- SNAP25 (synaptosome associated protein 25)
- TPSD1 (tryptase delta 1)

UMLS: C4020898
